# ZNF594 (zinc finger protein 594)

Organism: Homo sapiens
Source: ChEA3 tissue library, breast
Content: genes co-expressed with the factor in samples of this tissue

Co-expressed genes (300):
GEN1 ZNF79 ALG10B SFXN2 RNF32 RP5-1065J22.4 MEIOC RBBP5 DRC9 OR4A14P RBM12B ZNF224 KLHL28 RP11-480G7.2 GPR151 MTCO1P55 DGKE PTBP2 CFAP276 USP37 POLG2 MCM9 TYW5 TRIM52 PTGR2
RP11-777B9.1 ZNF619 FBXO22 SLFNL1 CAPN7 KRT8P29 SNAPC5 TTC5 FAM217A WDR5B GCNA ITGB1BP2 XRCC2 TRUB2 ZNF736 RP11-751K21.1 MARK2P8 RP11-157K17.5 ZNF616 ELOBP2 RPL23AP70 KRABD2 ZNF250 VPS54 ZC3H10
RP11-434D2.9 MMS22L TAS2R3 ZC3H14 TRIM59 CIPC ATF7IP2 MTND4P15 ING5 EXOSC6 SCAND2P ATAD2B ZNF714 INPP5B RPL3L ZNF627 CTD-2245F17.3 CICP16 RP1-303A1.1 PPP1R27 INTS2 CEP135 LNP1 ZNF101P2 MTND5P28
ZNF850 INTS6 PHC3 TUBD1 BTBD18 ZFP30 TTF2 SPRYD4 LEAP2 SPATA6L ZNF100 RP1-232L24.4 ZNF286A DSCR4 ZNF778 HAUS3 ZNF780B ZNF708 POLQ DDX6 RUFY2 LRIG2 ZNF876P SUV39H2 ZNF891
KLB GUSBP2 LENEP CCDC138 NR2C2 ZNF235 METTL2B CCDC141 FANCM RAB33B ZNF564 PRR3 ZNF782 RBM23 LINC02210 RPL15P4 SCAI MTATP6P15 SUCLG2P4 DNAJC28 CTB-180A7.8 RIF1 RBAK KRABD5 RAPGEF6
ZNG1A TXK TCF24 ANKRD42 ZNF789 ZNF530 ZNF701 IGHVII-44-3 FSD2 ZNF451 ASB4 RP5-1099C19.2 ABRAXAS1 AC002543.2 GPR155 SHPRH OR10AE1P SETDB1 TLK2 VPS13B ZNF252P RP11-259F16.3 ZNF200 MTRF1 MAP3K12
ZNF254 H4C15 MGA MPHOSPH9 SERPINB10 ZIC5 RP11-462D18.2 FANCD2 RAB21 AC020550.7 CCSER1 CSPG4P12 TRNT1 CLN5 FCRL6 PLPP6 MTCO1P30 ERCC6L2 TRBV14 ZFP14 ZNF84 DBR1 PHKA1P1 C1GALT1P1 RLIMP1
RPS6KL1 PCDHB11 SOCS4 UBN2 ZNF484 NPAT THUMPD3 GRIK5 TMOD4 CEP57L1P1 METTL21C NIFKP6 RPL23AP15 PRDX2P4 GPR150 SEMG2 LYPLA1P3 IGLVV-58 RP11-484D4.3 AGGF1P2 KCNE3 BIRC8 OR5D2P TAS2R40 XXBAC-BPG181M17.5
NDUFA5P7 ZNF736P1Y RP11-410L14.1 XX-FW81066F1.2 RP11-326C3.4 PHLPP2 HSPA13 METTL2A ZNF253 AC141586.5 RPS15AP18 ZNF33B RAB3IP ZRANB3 RNF103 PRR19 KCTD18 ZNF761 LCA5L ZSCAN29 ENTPD1 TM2D3 ZCCHC8 ZNF525 AC002486.2
RP11-106D4.3 RPS12P28 IRF4 ZNF623 ZNF140 SLC2A3P4 STX17 RP11-696N14.3 OR10Z1 TMED8 AC006077.4 OR10V3P AC000077.2 CCDC17 RP11-744K17.8 MBTD1 ZYG11A WDR38 PANK1 CD28 TMEM116 ZNF772 PAXIP1 MTO1 RP1-313L4.4
ZNF595 SENP6 RBBP6 CACNG8 QTRT2 C8orf44 FEM1AP3 ZNF180 ZNF268 MED13 ZNF602P TRAV36DV7 BRCA2 ZFYVE16 CEP76 ABHD1 RANBP17 RP11-203L2.3 SPICE1 ARID2 GAPVD1 ZNF765 CCDC121 ZNF566 ZFP62
RP11-849H4.2 AC136289.1 SEPTIN12 PFN1P8 MTCO3P1 KBTBD8 SLC35D2 IRAK1BP1 CENPL GDAP2 RP11-325E14.2 UBA52P6 ZFP90 MDGA2 BAGE2 RPL21P123 EIF5P2 MBD5 PUS7L HELLS ZNF724 RPS16P8 ELK4 ABCA11P MSH4
